Organism: Gallus gallus
Source: Gene Ontology annotations
Aspect: biological process
Evidence codes: IEA electronic annotation; ISS sequence or structural similarity

Genes annotated directly (1):
- G2E3 (G2/M-phase specific E3 ubiquitin protein ligase): involved in, IEA; ISS

GO term: protein localization to condensed nuclear chromosome
A process in which a protein is transported to, or maintained in, a location within a condensed nuclear chromosome.
Identifier: GO:1903084
Synonyms: protein localisation in condensed nuclear chromosome; protein localisation to condensed nuclear chromosome; protein localization in condensed nuclear chromosome
Parent terms: is a protein localization to nucleus; is a protein localization to condensed chromosome
